Organism: Homo sapiens
Source: Harmonizome dataset DISEASES Experimental Gene-Disease Association Evidence Scores
Set type: disease
Association: gene-disease associations by integrating evidence from experimental studies
Measurement: genetic association by data aggregation from genome-wide association and other genetic association studies

Genes (87):
HLA-DQA1, LPP, ATXN2, OLIG3, RGS1, CCR3, ETS1, IL18RAP, TAGAP, IL21, PTPRK, SH2B3, IL18R1, PUS10, BLTP1, SLC9A4, UBE2E3, RUNX3, ADAD1, PTPN2, BACH2, ZMIZ1, IL12A, ICOSLG, MMEL1,
CCR4, INAVA, ICOS, PLEK, ARHGAP31, RMI2, XCR1, LRRC2, TMSB4X, PARK7, PTPN11, REL, NFIA, LTF, IL2, CD247, YDJC, ELMO1, FRMD4B, CCR2, BRAP, MYNN, HECA, HECTD4, SLC9A2,
DLEU1, UBE2L3, KCNMB3, LRRIQ4, SOX6, PLXNA4, ZNF639, FYCO1, CTLA4, XPO1, WNT3, TTC34, NAA25, SCHIP1, DCC, TNFSF18, USP34, AJAP1, SLC24A3, TG, CUX2, LINC02901, PFKFB3, ALPK2, ZFP36L1,
PRMT2IP, NCALD, IL33R, AMY1A, IRF4, CRH, CD274, CD80, SPANXN3, TIMMDC1, PPRC1, HERC1

Gene list: autoimmune disease of gastrointestinal tract
A hypersensitivity reaction type II disease that is the abnormal functioning of the immune system that causes your immune system to produce antibodies or T cells against cells and/or tissues in the gastrointestinal tract. (Human Disease Ontology, DOID_0060031)
